Gene list: Hepatic Veno-Occlusive Disease
Species: Homo sapiens
Database: Harmonizome dataset DisGeNET Gene-Disease Associations
Link: https://www.disgenet.org/browser/0/1/0/C0019156
Set type: disease
Association: gene-disease associations curated from genetic association studies
Measurement: genetic association by data aggregation from genome-wide association and other genetic association studies

Genes (37):
ALB, ASPG, CABIN1, CD22, CSF3, DPYD, ERCC1, ERCC2, F5, FBL, FCN2, FOXP3, GABPA, GSTA1, GSTT1, HFE, HMOX1, HPSE, HSPA14, HSPD1, IGF1, IL1B, IL6, MMP9, MTHFR,
NFE2L2, OCLN, PML, SCO2, SERPINC1, SP110, THBD, TNF, TPMT, TYMP, TYMS, XYLT2
